Set: BACH1
Organism: Homo sapiens
Source: Harmonizome dataset ChEA Transcription Factor Targets
Set type: transcription factor
Association: target gene-transcription factor associations from low-throughput or high-throughput transcription factor functional studies
Measurement: association by data aggregation
BTB and CNC homology 1, basic leucine zipper transcription factor 1. This gene encodes a transcription factor that belongs to the cap'n'collar type of basic region leucine zipper factor family (CNC-bZip). The encoded protein contains broad complex, tramtrack, bric-a-brac/poxvirus and zinc finger (BTB/POZ) domains, which is atypical of CNC-bZip family members. These BTB/POZ domains facilitate protein-protein interactions and formation of homo- and/or hetero-oligomers. When this encoded protein forms a heterodimer with MafK, it functions as a repressor of Maf recognition element (MARE) and transcription is repressed. Multiple alternatively spliced transcript variants have been identified for this gene. [provided by RefSeq, May 2009] (NCBI Entrez Gene Database, 571)
Link: http://www.ncbi.nlm.nih.gov/gene/571

Genes (1307):
ABAT, ABCA1, ABCA11P, ABCA12, ABCA6, ABCA8, ABCB1, ABCB4, ABCC6, ABCC9, ABCD2, ABI2, ABL1, ACACB, ACAD10, ACADL, ACAT2, ACE, ACOT11, ACOX1, ACSM1, ACTA2, ACYP2, ADA, ADAM11,
ADAM20, ADAM28, ADAM8, ADAMTSL3, ADARB1, ADCY1, ADCY9, ADGRF1, ADGRF5, ADH6, ADIPOQ, ADM, ADORA3, ADRA2B, AFF2, AFF3, AFF4, AFG2B, AGGF1, AHNAK, AIPL1, AK5, AKAP12, AKAP9, AKT2,
AKT3, ALCAM, ALDH1A3, ALDH1L1, ALOX15, AMOT, AMPD1, AMPD3, ANGPT1, ANGPTL2, ANGPTL4, ANK1, ANK3, ANKRD17, ANO2, ANO3, AOC3, AP1M2, AP3B2, AP4E1, AP4S1, APC, APCS, APOBEC3G, APOBR,
APOD, APOL5, APOL6, AR, ARHGAP15, ARL1, ARMCX2, ARMCX3, ARNT2, ARSL, ART3, ASAH1, ASF1A, ASL, ASMT, ASMTL, ATF3, ATF7IP, ATF7IP2, ATOH1, ATP10B, ATP11B, ATP1B1, ATP2A2, ATP2B4,
ATP8A1, ATP8B1, ATP8B2, ATP9A, ATP9B, ATRNL1, B2M, B3GALT2, B3GALT4, B4GALT1, B4GALT6, B9D1, BACH1, BAIAP3, BAX, BCL11B, BCL2, BCL2A1, BCL2L14, BCL6, BCR, BDKRB1, BDKRB2, BET1L, BFSP2,
BHMT, BHMT2, BIN2, BIRC5, BLTP1, BLZF1, BMP10, BMP2, BMPER, BPNT1, BRCA1, BRCA2, BRINP1, BRIP1, BRWD1, BTBD9, BTG1, BTG4, BTN3A1, BTNL8, BUB1, C1orf105, C1orf115, C1QTNF1, C1R,
C1RL, C1S, C2, C8orf17, C8orf44, CA3, CA6, CABP1, CABYR, CACNA1C, CACNA2D3, CACYBP, CADM1, CADM4, CALB1, CALM1, CALY, CAMKMT, CARD14, CARF, CASKIN2, CASP8, CASR, CASZ1, CAVIN1,
CAVIN3, CBFA2T2, CBR3, CBX7, CCL13, CCL25, CCL5, CCL8, CCN2, CCNA2, CCND2, CCNE2, CCPG1, CCR3, CD1D, CD300C, CD33, CD44, CD47, CD48, CD59, CD5L, CD69, CD80, CD86,
CDC25A, CDC42, CDC45, CDH1, CDH22, CDH4, CDH6, CDH7, CDK19, CDKL1, CDKN2B, CDO1, CDS1, CEACAM7, CEBPB, CEBPD, CEMIP, CENPA, CENPF, CENPU, CEP43, CER1, CFAP43, CFAP44, CFAP45,
CFTR, CGA, CHD7, CHEK1, CHI3L2, CHPF2, CHRNA1, CHRNA3, CHRNA9, CHRNG, CIDEA, CILK1, CISH, CKAP4, CKM, CLCA3P, CLCNKB, CLDN1, CLDN3, CLDN8, CLEC2B, CLEC4A, CLEC7A, CLIC5, CLIP3,
CLK1, CLK4, CLN5, CLN6, CLSPN, CLU, CLUL1, CMAHP, CNGA1, CNTN1, CNTN2, CNTN5, CNTNAP2, COL11A1, COL14A1, COL17A1, COL3A1, COL5A2, COL6A1, COL8A2, COLEC12, COX7A1, CPA1, CPD, CPE,
CPM, CPVL, CREB5, CREG1, CRELD1, CRH, CRISPLD2, CROCC, CRYBA2, CRYGB, CRYGC, CRYGD, CSAG2, CSF1, CSF2RA, CSGALNACT2, CSPP1, CST1, CST2, CSTA, CTAGE1, CTBP1, CTNND2, CTSF, CTSK,
CTSZ, CUL4B, CXCL1, CXCL11, CXCL14, CXCL8, CXCR4, CYP1A1, CYP1B1, CYP24A1, CYP26B1, CYP2E1, CYP3A5, CYP46A1, CYP4B1, CYP4F11, CYTIP, DACH1, DACT1, DAPK2, DBI, DCAF8, DCSTAMP, DCTN1, DCUN1D2,
DDR1, DDX39A, DDX43, DDX50, DENND2A, DENND2D, DENND3, DEPP1, DGKB, DGKE, DGKI, DHFR, DHRS3, DHX57, DHX9, DIAPH3, DIO2, DIPK2B, DKKL1, DLC1, DLEU1, DLG2, DLG3, DMXL1, DNA2,
DNAH17, DNAI2, DNAJA4, DNAJB9, DNAJC16, DNAJC28, DNAJC6, DNAJC9, DOCK2, DPYD, DPYS, DRC3, DRC8, DRC9, DSC1, DSCC1, DST, DTNA, DUSP1, DUSP6, DUSP7, DUT, DZIP3, E2F1, E2F2,
E2F8, EBI3, ECM2, EDA, EDN2, EDNRB, EEF1A2, EFCAB11, EFEMP1, EFL1, EFNA1, EFNB2, EGR1, EGR3, EGR4, EHF, ELMO1, ELN, ELOVL2, EMCN, ENAH, EPAS1, EPB41L4A, EPHA1, EPHA3,
EPS8L1, EPX, ERAP1, ERBB3, ERC1, ERC2, ERO1B, ERP44, ESR1, ESR2, ETS2, EXO5, EXOG, EYA2, EZR, F13B, F2RL2, F5, FABP2, FABP5, FABP6, FABP7, FAM153A, FAM193A, FAM3C,
FAM8A1, FANCF, FARSA, FASLG, FBN2, FBXO40, FBXO9, FBXW10B, FCAR, FER1L4, FGF1, FGF12, FGF13, FGF14, FGF2, FGFR1, FGFR2, FHL1, FHL5, FLG, FLI1, FLRT2, FLT1, FOLH1, FOXA1,
FOXA2, FOXO1, FRAS1, FRG1, FRMD4A, FRZB, FST, FUCA1, FUT3, FXYD1, FYB1, FZR1, G0S2, GAB1, GABRE, GAD1, GAL3ST1, GALNT12, GALNT8, GAS2, GATM, GCC2, GCGR, GDAP1, GDF10,
GDF15, GDF9, GDPD2, GGT5, GJA1, GJB3, GJB4, GJC1, GLIPR1, GLP2R, GMFG, GMPR2, GNAS, GNAZ, GNGT1, GOLGA1, GOLGA8A, GOLM1, GORASP2, GPA33, GPATCH2L, GPER1, GPR132, GPR27, GPR4,
GPRC5B, GRAP, GRIA1, GRIK1, GRM7, GRTP1, GSTM5, GYPA, H1-2, H2AC15, H2AC17, H2AZ1, H3C2, H4C13, H4C3, H4C6, H4C8, HAB1, HAND2-AS1, HAP1, HBE1, HCG26, HDAC4, HDAC9, HELLS,
HEPH, HERC4, HERC6, HES1, HEY2, HFE, HGF, HGFAC, HIC1, HIF1A, HK2, HLA-B, HLA-C, HLA-DMB, HLA-DOA, HLA-DQA1, HLA-DQB1, HLA-DQB2, HLA-DRB6, HLA-E, HLA-F, HMOX1, HNRNPA1, HNRNPD, HNRNPM,
HOXA1, HOXA10, HOXB3, HOXB6, HOXB7, HOXC6, HOXC8, HPCAL4, HRH3, HS2ST1, HSD11B1, HSD3B1, HSPA12A, HSPA5, HSPB2, HSPB3, HTR1F, HTR2C, HYAL4, ICAM1, ICAM2, IDO1, IDS, IDUA, IER3,
IFITM1, IFNA2, IGF1, IGFBP1, IGFBP3, IGHV1-69, IKZF2, IL11, IL12A, IL13RA1, IL13RA2, IL1A, IL1B, IL1RAP, IL23A, IL24, IL2RA, IL36RN, IL4, IL6ST, IMPG1, INCENP, INPP5A, INPP5E, INSL4,
IPCEF1, IRS2, IRX5, ITGA10, ITGA7, ITGAX, ITGB1BP1, ITGB3, ITGBL1, ITIH5, JAK2, JAK3, JAM2, JRK, JUNB, KALRN, KANK2, KAT6B, KCNAB1, KCNB1, KCNC1, KCND1, KCNE2, KCNIP1, KCNJ16,
KCNJ5, KCNJ6, KCNMB2, KCNS3, KDR, KHSRP, KIAA0040, KIAA0319, KIAA0408, KIF11, KIF1B, KIF20B, KIF25, KIF5C, KIR2DS4, KISS1, KITLG, KIZ, KLF1, KLF9, KLHDC4, KLHL1, KLHL24, KLHL41, KLK12,
KLK13, KLK2, KLRC3, KLRC4, KLRD1, KLRF1, KLRK1, L3MBTL1, LALBA, LAMA1, LAMA3, LAMP3, LARP6, LAT2, LDLR, LEFTY1, LEP, LEPR, LFNG, LGALS8, LHX5, LIG4, LILRA5, LINC01587, LINC03124,
LMNB1, LOC155060, LOC157562, LPAL2, LPAR2, LPAR6, LRAT, LRP4, LRRC2, LRRFIP1, LSS, LST1, LTB, LTBP3, LTK, LUM, LY6H, LYPD1, LYST, MAF, MAGEA1, MAGEA12, MAGEA4, MAGEA6, MAGEC1,
MAGEC2, MAGEC3, MAGED1, MAGED2, MAGEH1, MAK, MAN1A1, MAN2A1, MAN2A2, MAP2, MAP3K19, MAP3K5, MAPK12, MAPK8IP1, MAPK8IP3, MASP1, MATN3, MBL1P, MBP, MCF2, MCF2L, MCM10, MCM3, MCM4, MCM6,
MCMBP, MCOLN3, MCTP2, MDK, MDM2, ME1, MECOM, MED18, MEG3, MEN1, MEP1B, MFNG, MGAT3, MITF, MME, MMP1, MMP10, MMP12, MMP13, MMP26, MMP3, MNDA, MNX1, MOB3B, MPO,
MPZ, MPZL2, MREG, MSR1, MST1L, MSX1, MTFR1, MTHFR, MTMR11, MTNR1B, MUC1, MXRA8, MYCNOS, MYF5, MYL4, MYO15A, MYO15B, MYO1D, MYO5A, MYO7A, MYO9B, MYOC, MYOM2, MYOZ2, MYOZ3,
MYRIP, N4BP2L1, NAMPT, NAP1L3, NASP, NAV2, NCAPH, NCKAP1L, NCKIPSD, NCOA2, NDC80, NDP, NDRG1, NDST3, NEAT1, NEK11, NEURL1, NEUROD1, NEUROG2, NF1, NF2, NFATC1, NFE2L1, NHLRC2, NID2,
NINJ1, NISCH, NLGN4X, NLRP1, NLRP2, NLRP3, NNMT, NOD1, NOD2, NOS2, NOTCH2NLA, NPAS3, NPPC, NPTXR, NQO1, NR2E1, NR2E3, NR4A2, NRG1, NRG2, NRP1, NRXN1, NRXN3, NSMAF, NTM,
NTN1, NTRK1, NTRK2, NTRK3, NTSR2, NUDT13, NUP98, OGG1, OIP5, OLFM1, OLIG2, OLR1, OMG, OR1D2, OR2F1, OR51E2, ORC1, OSBPL10, OSMR, OTC, OTUD4, OXCT1, P2RX4, P2RX6, P2RX7,
P2RY1, P2RY6, P4HTM, PAH, PAICS, PAN2, PANK3, PAPPA2, PARP11, PAX5, PAX6, PBLD, PBX1, PCDH11Y, PCDH7, PCDHA9, PCDHB12, PCDHB6, PCLAF, PCNA, PCSK2, PCSK6, PCYOX1, PDCD1LG2, PDCD6,
PDE1C, PDE4DIP, PDE6A, PDE6B, PDE7B, PDGFRA, PDHA2, PDK4, PDYN, PECAM1, PELI1, PELI2, PGAM2, PGAP1, PGK2, PGM5, PGPEP1, PHC3, PHF24, PHKA1, PHLDA1, PHTF2, PIK3R1, PIK3R3, PIK3R5,
PIM1, PITPNC1, PKD2L1, PLA1A, PLA2G10, PLA2G4A, PLA2G4C, PLAAT3, PLAT, PLCB2, PLCB4, PLCL1, PLD1, PLEC, PLIN1, PLOD3, PLXNC1, PMEPA1, PMP2, PNLIPRP1, PNMA2, PNRC1, POF1B, POFUT2, POLR2A,
POM121, POPDC2, PPARA, PPARG, PPAT, PPFIBP2, PPL, PPM1A, PPM1E, PPM1F, PPP1CB, PPP4R4, PPP6R1, PRDM12, PRDM16, PRDM5, PRDM9, PRG1, PRIM1, PRKACG, PRKAG2, PRKAR2A, PRKCA, PRKCH, PRND,
PROS1, PROX1, PRP4K, PRRX1, PRSS12, PRUNE1, PSCA, PSG1, PSG3, PSG6, PSG9, PTGDR2, PTGES, PTGFR, PTGS1, PTGS2, PTPN7, PTPRC, PTPRF, PTPRH, PTPRS, PTPRT, PTPRZ1, PXMP2, QKI,
QPCT, R3HDM1, RAB17, RAB33B, RAB6B, RABGAP1, RAP1GDS1, RAPGEF2, RAPGEFL1, RARB, RASSF9, RBM22, RBM25, RBMS1, RBMXL2, RCN3, RET, RFX3, RGN, RGS12, RGS16, RGS2, RGS3, RGS7, RHOBTB1,
RIC3, RLBP1, RNASE4, RNF128, RNF17, RNF186, ROBO1, ROR1, RORA, RPA4, RPL10, RPS6KA3, RPS6KA4, RRAD, RRM2, RRN3, RSPH6A, RSU1, RTN1, RUBCN, RUNX2, RYR2, RYR3, S100A8, SAA4,
SACK1E, SAG, SALL1, SAMD4A, SAP30, SARM1, SART3, SAT1, SBNO1, SBSPON, SCG2, SCLY, SCN1B, SCNN1A, SCUBE2, SDC1, SDC2, SEC14L3, SEC62, SEL1L, SELP, SEMA3A, SEMA3E, SEMA7A, SENP6,
SERPINB10, SERPINB3, SERPINB4, SERPINB9, SERPINI2, SEZ6L2, SF1, SFRP1, SGK2, SGPL1, SH2D3A, SH2D3C, SH3YL1, SHISAL1, SHOX, SIM2, SIPA1L3, SKA1, SKIC3, SLAMF1, SLAMF7, SLC10A2, SLC12A1, SLC12A6, SLC13A1,
SLC13A3, SLC15A1, SLC16A3, SLC16A7, SLC1A3, SLC25A37, SLC26A1, SLC26A2, SLC2A2, SLC2A4, SLC2A5, SLC36A1, SLC39A7, SLC6A20, SLC7A11, SLCO1A2, SLCO1B1, SLCO1B3, SLCO2A1, SLITRK5, SLURP1, SMA4, SMARCA4, SMR3B, SNAI2,
SNED1, SNTG1, SNTG2, SNX15, SOD2, SOX11, SOX21, SOX5, SPAG1, SPAG11B, SPAG8, SPAM1, SPINT1, SPON1, SPRED2, SPRY1, SPRY4, SPTBN4, SPTLC2, SRSF1, SSTR2, SSX1, SSX4, ST3GAL1, ST6GAL1,
ST8SIA1, STAP1, STAU2, STEAP4, STK32B, STX16, SULT1B1, SULT1E1, SULT2A1, SUPT7L, SUV39H2, SYCP2, SYN2, SYNCRIP, SYNE2, SYNJ2, SYNPO2, SYT1, SYT11, SYT12, TACC1, TACC2, TAP2, TAS2R8, TAT,
TAX1BP3, TBC1D8, TCAP, TCEA2, TCF3, TCIM, TCL6, TCP11, TECPR2, TEF, TENT5C, TESMIN, TEX12, TEX14, TFAM, TFCP2L1, TFEC, TFF3, TFPI, TFPI2, TGFBI, TGM2, TGM3, TGM4, THBD,
THBS2, THEMIS2, THRB, TIMELESS, TIMM13, TIMM8B, TIMP1, TIMP3, TK1, TLL2, TLR3, TMEM245, TMEM8B, TMOD1, TMPRSS11E, TMPRSS3, TNFAIP3, TNFAIP6, TNFRSF1B, TNFRSF4, TNFRSF8, TNFSF10, TNNC2, TNNT3, TNP2,
TNPO2, TNRC6B, TNS1, TNXB, TP53, TP53I3, TP73, TPCN1, TPMT, TPO, TPP1, TPPP3, TRA2A, TRDN, TREM1, TREM2, TRIB1, TRIM14, TRIM15, TRIM26, TRIM31, TRPA1, TRPM3, TRPM6, TSC22D1,
TSC22D2, TSPAN9, TSPYL2, TSPYL4, TTC23, TTC39A, TTN, TUB, TUBB1, TXK, TXNIP, TXNRD1, TYMS, UBD, UBE2B, UBE3C, UBOX5, UGCG, UGT2A3, UGT2B17, UNC5D, USP6NL, USP9Y, UTP25, UTY,
VAC14, VASH1, VAV3, VCAM1, VCAN, VCP, VCX2, VEGFA, VNN3P, VPS13C, VPS39, VPS4A, VSNL1, VWA5A, WDR26, WDR33, WDR62, WDR76, WFDC2, WHRN, WNT2, WNT2B, WNT5A, WNT7B, WNT8B,
WWOX, XCL1, XCL2, ZBP1, ZBTB33, ZC3H7B, ZDHHC13, ZFP2, ZFP69B, ZFYVE9, ZG16, ZNF140, ZNF143, ZNF174, ZNF217, ZNF257, ZNF287, ZNF334, ZNF343, ZNF365, ZNF44, ZNF45, ZNF467, ZNF510, ZNF551,
ZNF552, ZNF556, ZNF8, ZNF804A, ZSCAN18, ZWILCH, ZWINT
